Organism: Danio rerio
Source: ZFIN single-gene phenotypes, by affected structure or process
Aspect: zebrafish anatomy

Genes whose perturbation gives this phenotype (1):
- supt6h (SPT6 homolog, histone chaperone and transcription elongation factor): (aplastic) supt6h<sbu2/sbu2> ZDB-PUB-070629-6

Phenotype: somite 21
Undifferentiated mesodermal component of early tail 21 segment or metamere, derived from paraxial mesoderm; forms the myotome, sclerotome and perhaps dermatome.
Identifier: ZFA:0000854
Parent terms: is a somite
